# MP_DECREASED_TRIIODOTHYRONINE_LEVEL

Organism: Mus musculus
Source: MSigDB 2026.2.Mm, Mammalian Phenotype Ontology

reduced amount of a thyroid hormone that regulates growth and development, controls some metabolic processes and body temperature, and negatively regulates secretion of thyrotropin by the pituitary gland

Members (23):
Dio3, Smpd3, Tg, Trhr, 4931414P19Rik, Slc5a5, Igsf1, Tshr, Itprid2, Slc26a7, Pax8, Frk, Edn2, Ttr, Ncor1, Ghr, Thra, Slc16a2, Runx2, Crym, Arrdc3, Slco1c1, Med1

Exact source: MP:0005473
